GO term: sarcomere organization
Species: Xenopus tropicalis
Database: Gene Ontology annotations
Description: The myofibril assembly process that results in the organization of muscle actomyosin into sarcomeres. The sarcomere is the repeating unit of a myofibril in a muscle cell, composed of an array of overlapping thick and thin filaments between two adjacent Z discs.
Identifier: GO:0045214
Synonyms: sarcomere alignment; sarcomere organisation
Parent terms: is a actomyosin structure organization; part of myofibril assembly
Aspect: biological process
Evidence codes: IBA biological aspect of ancestor; IEA electronic annotation; ISS sequence or structural similarity

Genes annotated directly (2):
- actn1 (actinin alpha 1): acts upstream of or within, ISS (occurs in skeletal muscle myoblast)
- ttn (titin): acts upstream of or within, IEA

Genes annotated directly: involved in, IBA (17):
- csrp1 (cysteine and glycine rich protein 1)
- csrp2 (cysteine and glycine rich protein 2)
- csrp3 (cysteine and glycine rich protein 3)
- fhod3 (formin-like 3)
- krt8 (keratin 8, gene 1)
- mybpc1 (myosin binding protein C1)
- mybpc2 (myosin binding protein C2)
- mybpc3 (myosin binding protein C3)
- mybph (myosin binding protein H)
- mylk3 (myosin light chain kinase 3)
- myom1 (myomesin 1)
- myom2 (myomesin 2)
- myom3 (myomesin 3)
- tnnt1 (troponin T1, slow skeletal type)
- tnnt2 (troponin T2, cardiac type)
- tnnt3 (troponin T3, fast skeletal type)
- XB5889096 (myosin-binding protein C, fast-type-like)
